RSPH9 (Homo sapiens): relations recorded in curated interaction databases

RSPH9 interacts with BCR (IntAct/BioGRID) [PMID 26186194, 28514442, 33961781]; EIF3A (IntAct/BioGRID) [PMID 26186194, 28514442, 33961781]; EIF3B (IntAct/BioGRID) [PMID 26186194, 28514442]; EIF3C (IntAct/BioGRID) [PMID 26186194, 28514442]; EIF3E (IntAct/BioGRID) [PMID 26186194, 28514442]; EIF3H (IntAct/BioGRID) [PMID 26186194, 28514442, 33961781]; HECW2 (BioGRID) [PMID 24163370]; HMG20A (IntAct/BioGRID) [PMID 25416956]; KLK10 (BioGRID) [PMID 33961781]; LONP2 (IntAct/BioGRID) [PMID 26186194, 27173435, 28514442, 33961781]; MOCS3 (IntAct/BioGRID) [PMID 26186194, 28514442, 33961781]; PNMA1 (IntAct/BioGRID) [PMID 25416956]; PPP1R10 (IntAct/BioGRID) [PMID 26186194, 28514442, 33961781]; SAFB2 (BioGRID) [PMID 26186194]; STOM (BioGRID) [PMID 33961781]; TRIM25 (BioGRID) [PMID 29117863]; ZC3H4 (IntAct/BioGRID) [PMID 26186194, 28514442, 33961781].
RSPH9 is in a complex with CFAP206 (IntAct) [PMID 14681455, 23993197, 25473808, 33852348, 34871179, 36355624 and 1 more]; CYB5D1 (IntAct) [PMID 14681455, 23993197, 25473808, 33852348, 34871179, 36355624 and 1 more]; DNAJB13 (IntAct) [PMID 14681455, 23993197, 25473808, 33852348, 34871179, 36355624 and 1 more]; DYDC1 (IntAct) [PMID 14681455, 23993197, 25473808, 33852348, 34871179, 36355624 and 1 more]; DYNLL2 (IntAct) [PMID 14681455, 23993197, 25473808, 33852348, 34871179, 36355624 and 1 more]; IQUB (IntAct) [PMID 14681455, 23993197, 25473808, 33852348, 34871179, 36355624 and 1 more]; NME5 (IntAct) [PMID 14681455, 23993197, 25473808, 33852348, 34871179, 36355624 and 1 more]; ROPN1L (IntAct) [PMID 14681455, 23993197, 25473808, 33852348, 34871179, 36355624 and 1 more]; RSPH1 (IntAct) [PMID 14681455, 23993197, 25473808, 33852348, 34871179, 36355624 and 1 more]; RSPH14 (IntAct) [PMID 14681455, 23993197, 25473808, 33852348, 34871179, 36355624 and 1 more]; RSPH3 (IntAct) [PMID 14681455, 23993197, 25473808, 33852348, 34871179, 36355624 and 1 more]; RSPH4A (IntAct) [PMID 14681455, 23993197, 25473808, 33852348, 34871179, 36417862]; RSPH6A (IntAct) [PMID 14681455, 23993197, 25473808, 33852348, 34871179, 36355624 and 1 more].